GO term: CD8-positive, gamma-delta intraepithelial T cell differentiation
Species: Mus musculus
Database: Gene Ontology annotations
Description: The process in which a precursor cell type acquires the specialized features of a CD8-positive, gamma-delta intraepithelial T cell. Intraepithelial T cells are found among epithelial cells in mucosal areas and have distinct phenotypes and developmental pathways.
Identifier: GO:0002305
Synonyms: CD8-positive, gamma-delta intraepithelial T lymphocyte differentiation; CD8-positive, gamma-delta intraepithelial T-cell differentiation; CD8-positive, gamma-delta intraepithelial T-lymphocyte differentiation
Parent terms: is a gamma-delta intraepithelial T cell differentiation
Aspect: biological process
Evidence codes: IDA direct assay; IMP mutant phenotype

Genes annotated directly (2):
- Ccr9 (C-C motif chemokine receptor 9): acts upstream of or within, IMP PMID:25348153
- Gpr18 (G protein-coupled receptor 18): acts upstream of or within, IDA PMID:25348153; IMP PMID:25348153
